Organism: Homo sapiens
Source: Enrichr library Rummagene transcription factors
Set type: gene sets mined from supplementary tables of open-access papers
Resource: https://rummagene.com/

Genes (36):
ABCG5, BCL2L2, BST1, C1QTNF2, CEP126, CHMP6, CNIH3, EIF4EBP1, ELFN2, ERCC6L, FBXO17, GPR50, GSC, GZMB, GZMH, IQSEC3, LIMK1, MAP4K5, MLLT11, MRPS9, MSTN, NKX3-2, NLRP5, PCP2, PLA2G5,
PLG, PNPO, RABEPK, RTP3, SCN1B, SKIDA1, ST6GALNAC6, TAAR9, TAF5L, THBS2, ZMYND15

Gene set: PMC10243915-uxad037 Suppl Supplementary Table S1B-Table s3b.pdf-289-E2F3 E2F3
Study: PMC10243915
